Organism: Xenopus laevis
Source: Gene Ontology annotations
Aspect: molecular function
Evidence codes: IEA electronic annotation

Genes annotated directly (2):
- crat.L: enables, IEA
- crat.S: enables, IEA

Further genes annotated to more specific terms (6):
casd1.L casd1.S chat.L crata.L gnpat.S lpcat4.S

GO term: O-acetyltransferase activity
Catalysis of the transfer of an acetyl group to an oxygen atom on the acceptor molecule.
Identifier: GO:0016413
Parent terms: is a acetyltransferase activity
Child terms with annotated genes: carnitine O-acetyltransferase activity (2); choline O-acetyltransferase activity (1); glycerone-phosphate O-acyltransferase activity (1); N-acetylneuraminate 9-O-acetyltransferase activity (2); 1-alkylglycerophosphocholine O-acetyltransferase activity (1)
